Kohler disease
Homo sapiens, Enrichr library Rare Diseases GeneRIF ARCHS4 Predictions

Set type: genes associated with a disease
Resource: https://www.ncbi.nlm.nih.gov/gene/about-generif

Genes (200):
TNIP1, MYO1E, ZC3H7B, KDM5C, CFHR5, GRINA, APH1A, PLXNB2, AKT1S1, CYFIP1, TICAM1, KHSRP, C8A, SMG5, ATF5, WDR81, APOA5, SH3BP5L, PCK2, MINK1, C4BPA, UPF1, SLC39A7, GATAD2A, UBE2Z,
BCL3, ARG1, RRBP1, TGOLN2, TMEM259, SPSB1, PLG, TPCN1, PPP1R12C, IL13RA1, PBX2, SBNO2, MYH9, LRP10, TLN1, STEAP3, WDR1, GAK, INF2, UNC93B1, ZDHHC5, PLEKHM2, TRAPPC10, AKT1, SRC,
TMBIM1, ARHGEF2, SART1, PLCB3, ITIH4, C8B, NDST1, ARHGEF11, CLCN7, KLF16, ANPEP, SQSTM1, INTS1, CHPF2, NFKB2, ANXA11, AFM, TRIM25, CMTR1, OTC, ATXN2L, CENPB, SLC15A3, TAOK2, NELFB,
TMEM63B, LASP1, PSAP, DNM2, EPHX1, TMEM127, LAMP1, KIAA2013, GNAI2, GAA, MGAT4B, EIF4G1, ACIN1, DPYS, SZRD1, PTBP1, SEPTIN9, CHMP4B, HNRNPL, SYMPK, EHD4, ZNF710, TBC1D2B, SBF1, MAN2B1,
SLC4A2, PRKCSH, GANAB, ADH1A, HSD17B6, RAPGEF1, FAM120A, SEC16B, FLII, DOT1L, STRN4, FURIN, ATXN7L3, PACSIN2, DCAF15, MAT1A, ITIH1, PPP6R1, NFE2L1, PHRF1, CIC, P4HB, HNRNPUL1, HTT, ACTN4,
SEC61A1, HP, MAPKAPK2, PRRC2A, CFB, CYP27A1, SDF4, PNPLA6, CLUH, H6PD, BAG6, FBRS, CARM1, USF2, CAPNS1, CYP2C8, SLC38A10, SUPT6H, RP5-966M1.6, ANAPC2, EHBP1L1, ISY1-RAB43, RAB35, NCOR2, ABCC1,
LRRC59, ANKRD52, TFE3, ZNF865, OGFR, BLTP2, INPPL1, HIRA, ZSWIM8, NR1I2, CTSZ, AP1B1, NUCB1, FCGRT, SLC22A1, AP3D1, PI4K2B, RELB, MYO9B, RXRA, F9, MAFG, UGT2B7, MGAT1, SEC16A,
MOGS, B4GALT5, SENP3, ELF4, HDLBP, KHNYN, IGF2R, ERF, AGPAT3, CYP2C9, DLST, CERS2, RAB5C, ABCD1, MTND4P20, GNB2, NAGLU, C6, ZC3H12A, SLC2A2, NOP9, ARAP1, SCAF1, TBC1D9B, REXO1
